# GOBP_CRANIOFACIAL_SUTURE_MORPHOGENESIS

Organism: Homo sapiens
Source: MSigDB 2026.2.Hs, GO biological process

craniofacial suture morphogenesis

Members (9):
MEGF8, TWIST1, MSX2, TIFAB, TGFB1, RAB23, FREM1, DCANP1, NEUROG1

Exact source: GO:0097094
